# MOLT-16

Organism: Homo sapiens
Source: Harmonizome dataset Sanger Dependency Map Cancer Cell Line Proteomics
Set type: cell line
Association: gene-cell line associations by differential expression of genes across cell lines
Measurement: protein expression by mass spectrometry

cell line derived from T-Lymphoblastic Leukemia Tumour (Cell Model Passports, SIDM00431)

Higher abundance (99):
RAB8B, RPL30, PABPC1L, AP1S2, PDCL3, ARFGEF1, ZNF101, RPL21, TP53RK, UBE2C, TOX, GTF2B, RPL37A, MAD2L1, ARID1B, LCP1, CD109, IL2RG, RASSF5, COPD2, ITM2A, RPIA, RPS16, MSK32, BCR,
CDON, ALDH7A1, UBAP2, SLU7, PTPN6, CBFB, GTPBP3, MYO9B, WIPF1, ELF1, RBX1, SPTBN2, ATF2, RPL31, GRB2, LCP2, CDCA7, TMSB4X, ELL, NR3C1, RPS24, HAUS4, NIBAN2, SETD3, GPI,
KRT1, CPPED1, GATAD2A, CXorf38, NBEAL1, DIAPH1, INO80B, CTSW, DDX3X, CAPG, RPS7, ABHD14B, UBL5, HAUS3, RPS23, CORO1A, SDE2, DIS3L2, PCYT1B, RPA2, RPS10, SCAMP1, SYF2, UBE2T, MEN1,
ISLR2, AHDC1, C9orf78, KIDINS220, RPS13, ANKRD27, METTL5, DCAKD, RPS26, FAM32A, ANKZF1, SMYD5, CASP3, RPA1, CSK, RUNX1, NFKB1, RPS19, SLFN5, NCKIPSD, SF3B6, ANAPC5, PSMB8, ASF1A

Lower abundance (99):
AARS2, ADAM17, ALCAM, ANXA2, ARSB, ATG9A, ATP2A2, CAST, CHID1, CHMP7, CHP1, CISD2, CMTM6, DHTKD1, DIABLO, DLG1, DNAJC13, DNAJC19, ECI1, EI24, EMC4, EMC8, ERLIN1, FAM3A, FAM3C,
GFER, GLT8D1, GOLM1, GPHN, HEMK2, HSP90B1, IAH1, IER3IP1, IGFBP7, INTS3, KCTD5, LIN7C, LOC105375484, MARCKS, MDN1, MED1, MRPL16, MRPL32, MRPL48, MRPS34, MRPS5, MYL4, NAGLU, NDUFA9, NDUFS2,
NDUFS6, NDUFS7, NENF, NFKBIE, NGDN, NHLRC2, NUCB1, OSBP2, P4HA2, POLR3A, POLRMT, PRDX1, PRKAB1, PYCR2, RAB43, RAPGEF1, RAPGEF4, RBM12B, RHOT2, RPF2, SAMD9, SAMM50, SAPCD2, SDR39U1, SEC11A,
SFXN3, SIX1, SLC29A2, SMIM20, SPECC1L, TACO1, TAF5, TBL2, TEX10, TM9SF4, TMEM126B, TMF1, TRPT1, TSPAN3, TSPYL1, TTF2, TUFM, TXNRD2, UQCRB, UQCRH, VPS52, ZFC3H1, ZNF281, ZNF8

Link: https://cellmodelpassports.sanger.ac.uk/passports/SIDM00431
